# positive regulation of neuron differentiation

Organism: Mus musculus
Source: miEAA, miRPathDB GO Biological process mature

microRNAs (3):
mmu-miR-142a-5p, mmu-miR-27a-5p, mmu-miR-3078-5p
